# tricarboxylic acid cycle

Organism: Sus scrofa
Source: Gene Ontology annotations
Aspect: biological process
Evidence codes: IBA biological aspect of ancestor; IDA direct assay; IEA electronic annotation; ISS sequence or structural similarity

A nearly universal metabolic pathway in which the acetyl group of acetyl coenzyme A is effectively oxidized to two CO2 and four pairs of electrons are transferred to coenzymes. The acetyl group combines with oxaloacetate to form citrate, which undergoes successive transformations to isocitrate, 2-oxoglutarate, succinyl-CoA, succinate, fumarate, malate, and oxaloacetate again, thus completing the cycle. In eukaryotes the tricarboxylic acid is confined to the mitochondria. See also glyoxylate cycle.

Genes annotated directly (3):
- DLST (dihydrolipoamide S-succinyltransferase): involved in, IEA; IBA; ISS
- IDH3A (isocitrate dehydrogenase (NAD(+)) 3 catalytic subunit alpha): involved in, IDA PMID:2252888; IEA; IBA
- SDHD (succinate dehydrogenase complex subunit D): involved in, IBA; IEA

Genes annotated directly: involved in, IEA (7):
- L2HGDH (L-2-hydroxyglutarate dehydrogenase)
- SDHB (succinate dehydrogenase complex iron sulfur subunit B)
- IDH3B (isocitrate dehydrogenase (NAD(+)) 3 non-catalytic subunit beta)
- SDHA (succinate dehydrogenase complex flavoprotein subunit A)
- SDHC (succinate dehydrogenase complex subunit C)
- KGD4 (alpha-ketoglutarate dehydrogenase subunit 4)
- FH (fumarate hydratase)

Genes annotated directly: involved in, IBA (7):
MDH1 A0A8W4FNI8 IDH1 OGDHL SDHAF2 MDH1B IDH2

Genes annotated directly: involved in, IEA; IBA (8):
- ACO2 (aconitase 2)
- SUCLA2 (succinate-CoA ligase ADP-forming subunit beta)
- SUCLG2 (succinate-CoA ligase GDP-forming subunit beta)
- SUCLG1 (succinate-CoA ligase GDP/ADP-forming subunit alpha)
- IDH3G (isocitrate dehydrogenase (NAD(+)) 3 non-catalytic subunit gamma)
- OGDH (oxoglutarate dehydrogenase)
- CS (citrate synthase)
- MDH2 (malate dehydrogenase 2)

Further genes annotated to more specific terms (1):
DLD

Identifier: GO:0006099
Synonyms: citric acid cycle; Krebs cycle; oxidative TCA cycle; TCA cycle
Parent terms: is a primary metabolic process; part of aerobic respiration
Child terms with annotated genes: 2-oxoglutarate decarboxylation to succinyl-CoA (3)
